Organism: Homo sapiens
Source: MSigDB 2026.2.Hs, GO molecular function

Members (158):
ANO6, VDAC2, PLEKHA8P1, FABP4, FABP1, ABCA9, PRELID2, XKR4, PLTP, CLPTM1L, ABCB4, OSBPL11, ABCA10, ATP9B, ANO3, ABCG1, STARD5, APOM, ANO7, MFSD2A, NPC1, CERT1, ANO9, CDC50A, TIPE3,
OSBPL2, PLSCR5, STAR, GM2A, OSBPL6, ATP11C, GLTP, GRAMD1A, SERINC5, CIDEB, ABCG5, PLEKHA3, XKR9, PITPNA, ABCA12, SPNS2, MTTP, PTCH2, NPC2, TRIAP1, APOA2, CIDEC, PCTP, SFTPA1, GLTPD2,
PITPNB, PLEKHA8, STARD10, ATP11A, PRELID3B, CETP, APOLTP, TSPO, ATP11B, ATP8B2, ABCA1, ABCA7, ATG2A, GRAMD1C, CPTP, PLEKHJ1, OSBPL10, ATG2B, APOA1, PLSCR4, FABP12, APOE, APOC4, ABCA2, ATP8B3,
APOF, FABP2, ATP8A1, STARD7, PITPNM1, ATG9B, VPS13C, OSBPL9, PITPNM3, CIDEA, VMP1, TMEM63B, ATP8B1, FABP9, ATP8B4, NME4, PITPNM2, CLN3, ESYT1, PLSCR3, ABCB1, STARD4, FABP7, OSBP, SERINC2,
SERINC3, ATP10B, ATP10A, TMEM41B, GRAMD1B, OSBPL8, PTCH1, ATP10D, ARV1, CFHR4, ANO4, ABCA4, APOB, PRELID1, SLCO2A1, APOA5, OSBPL1A, PRELID3A, OSBPL3, PHETA1, HSD17B13, ABCA13, PLSCR2, SCP2, PHETA2,
ATP9A, ABCA8, ABCA5, FABP3, ABCA3, PDZD8, FABP5, TTPA, HILPDA, VAT1, ABCA6, CDC50B, APOL3, BLTP3B, C2CD2L, PLSCR1, ATP8A2, VPS13A, MFSD2B, ATG9A, APOD, PSAP, STARD3, APOA4, PITPNC1,
FABP6, BLTP1, OSBPL5, OSBPL7, XKR8, RFT1, ABCG8, VPS13D

Set: GOMF_LIPID_CARRIER_ACTIVITY
lipid carrier activity
Exact source: GO:0005319
